Structure: molecular layer corpus cerebelli
Species: Danio rerio
Database: Alliance of Genome Resources curated wild-type expression
Description: Portion of tissue which is the outermost layer of the corpus cerebelli and consists largely of axons and dendrites. Other cell types such as stellate and basket neurons are also found in the molecular layer.
Identifier: ZFA:0000394
Parent terms: is a anatomical entity; is a portion of tissue; part of corpus cerebelli
Child terms with annotated genes: parallel fiber (1)
Aspect: zebrafish anatomy

Genes expressed here (16):
- aldoca (aldolase, fructose-bisphosphate C, a): (Adult, immunohistochemistry) PMID:19371731
- creb1a (cAMP responsive element binding protein 1a): (Adult, immunohistochemistry) PMID:17531969
- fabp7a (fatty acid binding protein 7, brain, a): (Adult, RNA in situ) PMID:19371731; (Adult, immunohistochemistry) PMID:19371731
- gabbr1a (gamma-aminobutyric acid type B receptor subunit 1a): (Adult, immunohistochemistry) PMID:18633686
- gabra1 (gamma-aminobutyric acid type A receptor subunit alpha1): (Adult, immunohistochemistry) PMID:18633686
- gad1b (glutamate decarboxylase 1b): (Adult, immunohistochemistry) PMID:19371731
- gad2 (glutamate decarboxylase 2): (Adult, immunohistochemistry) PMID:18633686
- kiss1ra (KISS1 receptor a): (Adult, immunohistochemistry) PMID:31471710
- ncam1a (neural cell adhesion molecule 1a): (Adult, RNA in situ) PMID:18095350
- olig2 (oligodendrocyte lineage transcription factor 2): (Adult, RNA in situ) PMID:19371731
- pvalb7 (parvalbumin 7): (Adult, immunohistochemistry) PMID:19371731
- reln (reelin): (Juvenile:Days 30-44, immunohistochemistry) PMID:31323192; (Adult, immunohistochemistry) PMID:31323192
- slc17a7a (solute carrier family 17 member 7a): (Adult, immunohistochemistry) PMID:31323192; (Adult, immunohistochemistry) PMID:19371731; 2 more
- slc1a3b (solute carrier family 1 member 3b): (Adult, RNA in situ) PMID:19371731
- st8sia2 (ST8 alpha-N-acetyl-neuraminide alpha-2,8-sialyltransferase 2): (Adult, RNA in situ) PMID:18095350
- st8sia4 (ST8 alpha-N-acetyl-neuraminide alpha-2,8-sialyltransferase 4): (Adult, RNA in situ) PMID:18095350

Further genes annotated to more specific terms (1):
- inaa (internexin neuronal intermediate filament protein, alpha a)
